HIPK1 (Homo sapiens): relations recorded in curated interaction databases

HIPK1 interacts with A2M (IntAct/BioGRID) [PMID 23602568]; APOE (IntAct) [PMID 31413325]; ATP13A2 (IntAct/BioGRID) [PMID 22645275]; CBS (IntAct) [PMID 35914814]; CIT (BioGRID) [PMID 31586073]; CREBBP (BioGRID) [PMID 28680062]; DAXX (IntAct/BioGRID/HPRD) [PMID 12529400]; DDX54 (BioGRID) [PMID 23602568]; ERG (IntAct) [PMID 35914814]; FHL2 (BioGRID) [PMID 33961781]; FHL3 (IntAct/BioGRID) [PMID 25416956, 26186194, 28514442, 32296183, 33961781]; FOXP3 (IntAct/BioGRID) [PMID 25609649]; GLUL (IntAct/BioGRID) [PMID 20936779]; HAX1 (IntAct/BioGRID) [PMID 23602568]; HOXD4 (HPRD) [PMID 9748262]; HRAS (IntAct) [PMID 22173032]; IL17RB (BioGRID) [PMID 33658352]; KHDRBS1 (IntAct) [PMID 31413325]; MDM2 (IntAct) [PMID 22173032]; NEB (BioGRID) [PMID 23602568]; NKX2-5 (HPRD) [PMID 9748262]; PARK7 (BioGRID) [PMID 16390825]; PDE9A (IntAct) [PMID 35914814]; PKM (IntAct) [PMID 24606918]; PRPF40A (BIND/IntAct/BioGRID) [PMID 15231748].
HIPK1 interacts with RASSF5 (IntAct/BioGRID) [PMID 22173032]; RUNX1 (HPRD) [PMID 16917507]; SENP1 (BioGRID) [PMID 18219322]; SHARPIN (BioGRID) [PMID 33961781]; SIAH1 (BioGRID) [PMID 19250734]; SKIL (BIND/IntAct/BioGRID/HPRD) [PMID 15231748]; SNIP1 (BIND/IntAct/HPRD) [PMID 15231748]; SUMO3 (IntAct) [PMID 35914814]; TP53 (IntAct/BioGRID/HPRD) [PMID 12702766]; UBE2I (IntAct/BioGRID) [PMID 20936779]; VIRMA (BioGRID) [PMID 29507755]; YTHDC1 (BioGRID) [PMID 34048709].